Set: PMC9074288-13073 2022 1048 MOESM14 ESM.xlsx-Overlapped drug-ABL2 ABL2
Species: Homo sapiens
Database: Enrichr library Rummagene kinases
Study: PMC9074288
Set type: gene sets mined from supplementary tables of open-access papers
Resource: https://rummagene.com/

Genes (85):
COL15A1, FLT1, FZD1, SLC6A8, PPP3CC, PTK2B, EZH2, LYN, HIF1A, SIGMAR1, FZD7, TNNC2, SLC10A2, RARA, PNP, NOS2, CCL11, PARP2, AHR, CD274, KDR, CCL8, VAMP2, TOP2A, MAP3K5,
SSTR1, VWF, MKNK2, HSD3B1, FAS, CENPE, HSD3B2, RXRA, VKORC1, HSP90B2P, MELK, CLDN18, PREP, CASP1, IDH2, ROR1, THRA, MELTF, C5, HRH1, SIRT5, F2, TTK, ARAF, TYRO3,
PSMB8, APP, HSP90B1, AURKA, VCP, FAP, PGRMC1, KCND3, NAMPT, HELB, CCND1, VSIR, IL2RG, PDE10A, CHRM3, JAK2, PLK1, CCL13, MUC1, POLE4, PLA2G10, LTA, PLA2G4A, CFB, SRPK1,
PDE11A, HDAC5, CA9, PDE4D, COL6A3, CHRNA5, MMP1, ADRA1B, VEGFB, IL6R
